Jejunal atresia
Homo sapiens, Enrichr library Rare Diseases GeneRIF ARCHS4 Predictions

Set type: genes associated with a disease
Resource: https://www.ncbi.nlm.nih.gov/gene/about-generif

Genes (200):
ACE ACTN4 ALDH1A1 AMN ANPEP ANXA11 ANXA4 ANXA7 AOC1 ARFGEF3 ARHGAP1 ARHGEF16 ARHGEF34P ARHGEF5 ATP8B1 B3GNT3 BAIAP2L2 BTNL3 CAPN1 CAPN5 CARD10 CAST CBLC CD46 CDC42BPG
CDC42EP5 CDH1 CDH17 CDHR2 CDHR5 CDX1 CDX2 CEP170B CES2 CFC1 CGN CHGB CHP2 CLCA1 CLDN4 CLDN7 CLRN3 COL17A1 CPE CREB3L2 CRYBA2 CTNND1 CYSTM1 DMBT1 DNM2
DPEP1 DPP4 DSG2 DSP ELAPOR1 ELF3 ELL2 ELMO3 ENTPD8 EPB41L4B EPCAM EPS8L2 EPS8L3 ERLN ERO1B EVPL FAM120A FAM3B FAM3D FAP FUT3 FXYD3 GAK GALNT3 GC
GCG GCH1 GDA GLS GNA11 GPA33 GPR119 GPX3 GUCA2A GUCY2C HEPACAM2 HKDC1 HNF4A HOOK1 HSD11B2 IGHA2 INAVA INF2 IRF6 ISX ITPR3 JUP KIF13B KLF5 KRT20
LAD1 LAMA5 LASP1 LGALS3BP LGALS4 LOXL4 LPGAT1 LRP10 LRP11 LRP5 LSR MALL MAN1A1 MAOA MEP1A MGAT4B MINK1 MISP MOB1B MOGAT2 MST1R MTMR11 MUC13 MUC2 MVP
MYH14 MYO1A MYO1D MYO5B NAA20 NBL1 NHERF4 NHSL3 OLFM4 PAPSS2 PARM1 PCSK2 PHGR1 PIGR PKP3 PLCB3 PLEC PLS1 PLXNB2 PRR15L PRSS8 PTPRH PTPRN QPCT RAB25
RGS4 RIN2 RRBP1 SACK1H SCG5 SCGB2A1 SCGN SDCBP2 SERINC2 SGMS2 SHROOM3 SLC26A3 SLC30A8 SLC38A4 SLC5A1 SLC7A2 SLC7A8 SLC9A3 SMIM22 SMPDL3A SOWAHA SPINT1 SSR4 ST14 ST6GALNAC1
TEP1 TGOLN2 TINAGL1 TJP3 TM4SF4 TMBIM1 TMED4 TMEM176A TMEM176B TMEM238L TMEM54 TMEM59 TMIGD1 TNRC18 TOR4A TPD52 TSPAN8 TTR UNC5CL USH1C VDR VIL1 VILL ZDHHC5 ZG16
